Organism: Homo sapiens
Source: ChEA3 tissue library, fibroblast
Content: genes co-expressed with the factor in samples of this tissue

Co-expressed genes (300):
MGRN1 PRRC2A ATN1 SCAF1 ATXN2L NACC1 NCOR2 KMT2B RAVER1 INTS1 BCL9L MINK1 CARM1 SYMPK ZNF865 SYNGAP1 CIC MTA1 PBX2 NLGN2 SRCAP POLR2A CNOT3 ERF SRRM2
HCFC1 TTYH3 REXO1 ZBTB12 CHERP KMT2D SKI PTBP1 PRKCSH ZMIZ2 SCRIB SF3A2 LLGL1 MED25 BAG6 DGKZ TCF3 PPP6R1 CLSTN1 PCNX3 SF1 CEP170B SELENON TRRAP RERE
MLLT1 KHSRP ZDHHC8 GSK3A WIZ VAV2 CAPN15 GANAB RAPGEF1 PRKACA UPF1 DLG4 HNRNPUL2-BSCL2 HIRA RPTOR DAG1 SEC16A GRK2 BTBD2 TRAF7 ANKRD52 TMEM94 SPINDOC CDC42BPB USF2
AP2A1 FBRS FBRSL1 CCAR2 FBXL19 U2AF2 PTPN23 SAMD4B ANAPC2 KLF16 AGRN ATXN7L3 FSCN1 NELFB CASKIN2 PNPLA6 RAI1 VARS1 ARHGDIA STRN4 TNRC18 NDOR1 POM121C CPSF1 PLCG1
DCAF15 ZC3H7B ATP13A1 NHSL3 BCAR1 HNRNPUL1 ACIN1 MEGF8 UBALD1 SF3A1 ULK1 SREBF2 ZNF598 PHRF1 RAB11FIP3 PLCB3 MYO9B ABL1 PTMS MARK2 EIF4G1 CLPTM1 PLXNB2 INPPL1 ARHGAP23
WDTC1 ATP2A2 UBTF FLNA CSNK1G2 SRC CIZ1 GGA3 SORBS3 MAML1 PACS1 PLXNA1 HTT LZTS2 TELO2 TMEM259 ACTN4 BAHD1 PIEZO1 IQSEC1 AP2A2 GLYR1 MIDN TAF15 DAB2IP
ABCA2 INF2 GIGYF1 SRRT SLC2A4RG RABL6 LPCAT1 FOXP4 MAP7D1 GCN1 PELP1 CPSF7 BAHCC1 MARK4 LASP1 CLUH CTDNEP1 SMARCD1 NEURL4 SUPT6H DVL3 PIP5K1C ZNF512B DNM2 CNOT12
GRAMD1A TMEM184B TFE3 FURIN SLC9A1 NFE2L1 TRIM28 NECTIN2 DOT1L NOTCH1 GNB2 PCGF2 CSNK1D ERBB2 ANO8 TBC1D9B POM121 DLGAP4 PPDPF MOGS EPN1 ATP11A PTPRF CAD SYDE1
TGFB1 UBA1 DBN1 ILF3 PPP1R9B FOXO4 SBNO2 DGCR2 SYVN1 PPP1R12C TSC22D4 DLST PLEC LENG8 GNA12 XAB2 LRFN4 ARHGEF11 TNPO2 MED12 SETD1B MAPKAPK2 KDM2A GNAI2 APP
SLC4A2 COL18A1 SAFB SNRNP200 GNB1 FGD1 ZNF592 ZNF282 SNRNP70 PRPF8 FZR1 SETD1A CHTF8 TNK2 FLII NUCB1 MAN2B1 ARHGEF1 RIN3 SCAMP4 ATP1A1 ATG2A GTF2H4 PLXND1 ZFAND3
FGFR1 IQSEC2 ZDHHC5 HDAC7 EDC4 SMARCA4 SCAP GRINA DHX37 NDST1 UBAP2L RNF44 PTPA PCBP2 LMF2 NBEAL2 MAST2 TMEM63B ZNF358 CLIP2 RRBP1 REPIN1 MAP2K2 RHOT2 MBOAT7
GPR107 CRTC2 ARHGAP39 KDELR1 CDH24 LIMK1 MYH9 PEX5 ZYX MGAT4B MAP4 CASC3 KLC2 GSE1 MED24 HNRNPL TAF1C CMIP MRTFA HSPG2 PIK3R2 TAOK2 ITM2C FKBP10 MID1IP1

Transcription factor: PRR12 (proline rich 12)
